mitochondrial intermembrane space
Rattus norvegicus, Gene Ontology annotations

The region between the inner and outer lipid bilayers of the mitochondrial envelope.

Identifier: GO:0005758
Synonyms: mitochondrial envelope lumen
Parent terms: is a organelle envelope lumen; part of mitochondrial envelope
Child terms with annotated genes: mitochondrial intermembrane space chaperone complex (5)
Aspect: cellular component
Evidence codes: EXP inferred from experiment; IBA biological aspect of ancestor; IDA direct assay; IEA electronic annotation; ISO sequence orthology; ISS sequence or structural similarity

Genes annotated directly (25):
- Akt1 (AKT serine/threonine kinase 1): is active in, ISS; ISO | located in, ISS; IEA
- Alpl (alkaline phosphatase, biomineralization associated): is active in, ISS; IEA; ISO | located in, ISS; IEA
- Arl2 (ARF like GTPase 2): located in, IDA PMID:11809823; IEA; ISO
- Arl2bp (ARF like GTPase 2 binding protein): is active in, IBA | located in, IDA PMID:11809823; IEA; ISO
- Ccs (copper chaperone for superoxide dismutase): is active in, ISO
- Chchd4 (coiled-coil-helix-coiled-coil-helix domain containing 4): is active in, IBA; ISO | located in, ISS; IEA; ISO
- Chchd5 (coiled-coil-helix-coiled-coil-helix domain containing 5): is active in, IBA
- Cmc1 (C-x(9)-C motif containing 1): is active in, ISO
- Coa7 (cytochrome c oxidase assembly factor 7): is active in, IBA; ISO | located in, IEA; ISO
- Cpox (coproporphyrinogen oxidase): is active in, IEA; ISO | located in, EXP PMID:666752; IEA
- Cpt1b (carnitine palmitoyltransferase 1B): is active in, IEA; ISO
- Cycs (cytochrome c, somatic): is active in, IBA | located in, IEA; ISO
- Gatm (glycine amidinotransferase): is active in, IBA | located in, ISO
- Gfer (growth factor, augmenter of liver regeneration): located in, ISS; IEA
- Micu3 (mitochondrial calcium uptake 3): located in, ISS; IEA
- Nln (neurolysin): located in, EXP PMID:7836437; IEA
- Oma1 (OMA1 zinc metallopeptidase): is active in, ISO
- Opa1 (OPA1, mitochondrial dynamin like GTPase): is active in, IBA; ISO | located in, ISS; IEA; ISO
- Pank2 (pantothenate kinase 2): is active in, IEA; ISO | located in, IEA; ISO
- Ppox (protoporphyrinogen oxidase): is active in, IEA; ISO
- Prelid3b (PRELI domain containing 3B): is active in, IBA; IEA; ISO | located in, IEA
- Sod1 (superoxide dismutase 1): is active in, IEA; ISO
- Suox (sulfite oxidase): located in, EXP PMID:6181785; EXP PMID:8276806; IEA
- Trap1 (TNF receptor-associated protein 1): located in, IDA PMID:17579517
- Triap1 (TP53 regulated inhibitor of apoptosis 1): is active in, IBA | located in, IEA; ISO

Genes annotated directly: located in, ISS; IEA; ISO (13):
- Micu2 (mitochondrial calcium uptake 2)
- Aifm1 (apoptosis inducing factor, mitochondria associated 1)
- Myoc (myocilin)
- Stoml2 (stomatin like 2)
- Sirt5 (sirtuin 5)
- Ggnbp1 (gametogenetin binding protein 1)
- Ndufs1 (NADH:ubiquinone oxidoreductase core subunit S1)
- Micu1 (mitochondrial calcium uptake 1)
- Uqcc2 (ubiquinol-cytochrome c reductase complex assembly factor 2)
- Clpb (ClpB family mitochondrial disaggregase)
- Bloc1s1 (biogenesis of lysosomal organelles complex-1, subunit 1)
- Rexo2 (RNA exonuclease 2)
- Them4 (thioesterase superfamily member 4)

Genes annotated directly: located in, IEA; ISO (23):
- Timcc (TIM double twin CX3C motif chaperone)
- Cox17 (cytochrome c oxidase copper chaperone COX17)
- Pink1 (PTEN induced kinase 1)
- Hax1 (HCLS1 associated protein X-1)
- Timm10 (translocase of inner mitochondrial membrane 10)
- Stard7 (StAR-related lipid transfer domain containing 7)
- Pnpt1 (polyribonucleotide nucleotidyltransferase 1)
- Ciapin1 (cytokine induced apoptosis inhibitor 1)
- Rnaset2 (ribonuclease T2)
- Ndufb7 (NADH:ubiquinone oxidoreductase subunit B7)
- Tafazzin (tafazzin, phospholipid-lysophospholipid transacylase)
- Timm9 (translocase of inner mitochondrial membrane 9)
- Cep89 (centrosomal protein 89)
- Fkbp10 (FKBP prolyl isomerase 10)
- Ndufs5 (NADH:ubiquinone oxidoreductase subunit S5)
- Nme4 (NME/NM23 nucleoside diphosphate kinase 4)
- Ndufa8 (NADH:ubiquinone oxidoreductase subunit A8)
- Timm8a1 (translocase of inner mitochondrial membrane 8A1)
- Htra2 (HtrA serine peptidase 2)
- Fbxl4 (F-box and leucine-rich repeat protein 4)
- Timm29 (translocase of inner mitochondrial membrane 29)
- Coa6 (cytochrome c oxidase assembly factor 6)
- Agk (acylglycerol kinase)

Genes annotated directly: located in, ISO (14):
- Cdc25c (cell division cycle 25C)
- Chchd10 (coiled-coil-helix-coiled-coil-helix domain containing 10)
- Chchd2 (coiled-coil-helix-coiled-coil-helix domain containing 2)
- Chchd2l2 (coiled-coil-helix-coiled-coil-helix domain containing protein 2-like 2)
- Chchd2l3 (coiled-coil-helix-coiled-coil-helix domain containing protein 2-like 3)
- Cox19 (cytochrome c oxidase assembly factor COX19)
- Hsd3b1 (hydroxy-delta-5-steroid dehydrogenase, 3 beta- and steroid delta-isomerase 1)
- Immt (inner membrane mitochondrial protein)
- Nbr1 (NBR1, autophagy cargo receptor)
- Park7 (Parkinsonism associated deglycase)
- Rab11fip3 (RAB11 family interacting protein 3)
- Stmp1 (short transmembrane mitochondrial protein 1)
- Timm10b (translocase of inner mitochondrial membrane 10B)
- Timm23 (translocase of inner mitochondrial membrane 23)

Genes annotated directly: located in, IEA (10):
Coa4 Chchd4l1 Coa5 Ak2 Mix23 Golph3 Fgr Chchd7 Prelid1 Prelid2

Genes annotated directly: is active in, IBA | located in, IEA (4):
Cyct, Cycsl2, Prelid3a, LOC120094797

Further genes annotated to more specific terms (1):
- Timm13 (translocase of inner mitochondrial membrane 13)
